Organism: Canis lupus familiaris
Source: Gene Ontology annotations
Aspect: biological process
Evidence codes: IBA biological aspect of ancestor; IEA electronic annotation

Genes annotated directly (2):
- ANGPTL8 (angiopoietin like 8): involved in, IEA; IBA
- APOC3 (apolipoprotein C3): involved in, IEA; IBA

Genes annotated directly: involved in, IEA (12):
- MTLN (mitoregulin)
- MED13 (mediator complex subunit 13)
- APOA5 (apolipoprotein A5)
- FBN1 (fibrillin 1)
- LIPC (lipase C, hepatic type)
- PNPLA8 (patatin like phospholipase domain containing 8)
- APOC2 (apolipoprotein C2)
- APOE (apolipoprotein E)
- APOA1 (apolipoprotein A1)
- NR1H4 (nuclear receptor subfamily 1 group H member 4)
- HNF4A (hepatocyte nuclear factor 4 alpha)
- GPIHBP1 (glycosylphosphatidylinositol anchored high density lipoprotein binding protein 1)

Genes annotated directly: involved in, IBA; IEA (4):
- PLA2G12B (phospholipase A2 group XIIB)
- APOC4 (apolipoprotein C4)
- ANGPTL4 (angiopoietin like 4)
- ANGPTL3 (angiopoietin like 3)

Further genes annotated to more specific terms (4):
C1QTNF3 DGAT2 LDAH PNPLA2

GO term: triglyceride homeostasis
Any process involved in the maintenance of an internal steady state of triglyceride within an organism or cell.
Identifier: GO:0070328
Synonyms: triacylglycerol homeostasis
Parent terms: is a acylglycerol homeostasis
Child terms with annotated genes: intracellular triglyceride homeostasis (5)
